# mmu-miR-1892

Organism: Mus musculus
Source: Enrichr library miRTarBase 2017
Set type: experimentally supported targets of a microRNA
Resource: http://mirtarbase.mbc.nctu.edu.tw/

Genes (18):
Abca5, Arb2a, C21ORF91, Cpox, Ddx27, Epas1, Glul, Gpr180, Itga9, Kdsr, Ncan, Ndor1, Nsg2, Pm20d2, Prpf31, Shisal1, Skic2, Zic4
